Gene list: fcgr3a
Species: Homo sapiens
Database: Harmonizome dataset GeneRIF Biological Term Annotations
Description: Fc fragment of IgG, low affinity IIIa, receptor (CD16a). This gene encodes a receptor for the Fc portion of immunoglobulin G, and it is involved in the removal of antigen-antibody complexes from the circulation, as well as other other antibody-dependent responses. This gene (FCGR3A) is highly similar to another nearby gene (FCGR3B) located on chromosome 1. The receptor encoded by this gene is expressed on natural killer (NK) cells as an integral membrane glycoprotein anchored through a transmembrane peptide, whereas FCGR3B is expressed on polymorphonuclear neutrophils (PMN) where the receptor is anchored through a phosphatidylinositol (PI) linkage. Mutations in this gene have been linked to susceptibility to recurrent viral infections, susceptibility to systemic lupus erythematosus, and alloimmune neonatal neutropenia. Alternatively spliced transcript variants encoding different isoforms have been found for this gene. [provided by RefSeq, Jul 2008] (NCBI Entrez Gene Database, 2214)
Set type: biological term
Association: gene-biological term associations from literature-supported statements describing functions of genes
Measurement: association by literature curation

Genes (6):
FCGR3A, EGFR, FCGR3B, FCGR2B, FCGR2C, FCGR2A
